Avascular Retina
Homo sapiens, Harmonizome dataset DisGeNET Gene-Disease Associations

Link: https://www.disgenet.org/browser/0/1/0/C4068858
Set type: disease
Association: gene-disease associations curated from genetic association studies
Measurement: genetic association by data aggregation from genome-wide association and other genetic association studies

Genes (18):
SERPINF1, RPP14, LAMTOR2, NRP1, C1QBP, KDR, VEGFA, ING2, NRP2, CDK2AP2, S100A9, PNPLA2, CDKN2A, SF3B6, MMP12, SUB1, CD8A, RCAN1
